Organism: Homo sapiens
Source: Harmonizome dataset COMPARTMENTS Text-mining Protein Localization Evidence Scores
Set type: cellular component
Association: protein-cellular component associations from automated text-mining of biomedical literature
Measurement: association by text-mining

Genes (102):
- SEBOX (SEBOX homeobox)
- SPP1 (secreted phosphoprotein 1)
- ITGAV (integrin subunit alpha V)
- FN1 (fibronectin 1)
- ITGB3 (integrin subunit beta 3)
- CD47 (CD47 molecule)
- MMP2 (matrix metallopeptidase 2)
- THBS1 (thrombospondin 1)
- HOXD3 (homeobox D3)
- MMP9 (matrix metallopeptidase 9)
- VEGFA (vascular endothelial growth factor A)
- IGF1 (insulin like growth factor 1)
- IBSP (integrin binding sialoprotein)
- ICAM4 (intercellular adhesion molecule 4 (Landsteiner-Wiener blood group))
- SRC (SRC proto-oncogene, non-receptor tyrosine kinase)
- AKT1 (AKT serine/threonine kinase 1)
- VAV3 (vav guanine nucleotide exchange factor 3)
- COL4A3 (collagen type IV alpha 3 chain)
- KDR (kinase insert domain receptor)
- FGF2 (fibroblast growth factor 2)
- PLAU (plasminogen activator, urokinase)
- CSF1R (colony stimulating factor 1 receptor)
- SIRPA (signal regulatory protein alpha)
- MFAP5 (microfibril associated protein 5)
- TIMP2 (TIMP metallopeptidase inhibitor 2)
- BHLHE22 (basic helix-loop-helix family member e22)
- CD44 (CD44 molecule (IN blood group))
- MMP14 (matrix metallopeptidase 14)
- LAMA4 (laminin subunit alpha 4)
- COL18A1 (collagen type XVIII alpha 1 chain)
- PTPN11 (protein tyrosine phosphatase non-receptor type 11)
- VWF (von Willebrand factor)
- TNFSF11 (TNF superfamily member 11)
- HOXA10 (homeobox A10)
- HBA1 (hemoglobin subunit alpha 1)
- CCN1 (cellular communication network factor 1)
- NFKBIA (NFKB inhibitor alpha)
- HBA2 (hemoglobin subunit alpha 2)
- TGFB1 (transforming growth factor beta 1)
- ANGPT2 (angiopoietin 2)
- RTN4R (reticulon 4 receptor)
- CTSK (cathepsin K)
- IRS1 (insulin receptor substrate 1)
- PKD1P6 (polycystin 1, transient receptor potential channel interacting pseudogene 6)
- MIR4315-1 (microRNA 4315-1)
- MIR4315-2 (microRNA 4315-2)
- PSMC2 (proteasome 26S subunit, ATPase 2)
- HOXA11 (homeobox A11)
- ANGPT1 (angiopoietin 1)
- SCARB2 (scavenger receptor class B member 2)
- ACP3 (acid phosphatase 3)
- TNF (tumor necrosis factor)
- VCL (vinculin)
- MCAM (melanoma cell adhesion molecule)
- CD36 (CD36 molecule (CD36 blood group))
- PDGFB (platelet derived growth factor subunit B)
- PTPN3 (protein tyrosine phosphatase non-receptor type 3)
- FLT1 (fms related receptor tyrosine kinase 1)
- GRB2 (growth factor receptor bound protein 2)
- SYK (spleen associated tyrosine kinase)
- SCARB1 (scavenger receptor class B member 1)
- ADAM23 (ADAM metallopeptidase domain 23)
- PXN (paxillin)
- ZHX2 (zinc fingers and homeoboxes 2)
- OMD (osteomodulin)
- ESAM (endothelial cell adhesion molecule)
- RAB11FIP1 (RAB11 family interacting protein 1)
- ADAM28 (ADAM metallopeptidase domain 28)
- ITGA2B (integrin subunit alpha 2b)
- MFGE8 (milk fat globule EGF and factor V/VIII domain containing)
- HBEGF (heparin binding EGF like growth factor)
- CALCR (calcitonin receptor)
- TNC (tenascin C)
- SDC1 (syndecan 1)
- PKD1 (polycystin 1, transient receptor potential channel interacting)
- NCF2 (neutrophil cytosolic factor 2)
- IKBKB (inhibitor of nuclear factor kappa B kinase subunit beta)
- APBB1IP (amyloid beta precursor protein binding family B member 1 interacting protein)
- TXNRD2 (thioredoxin reductase 2)
- CBL (Cbl proto-oncogene)
- TPD52 (tumor protein D52)
- SEMA3C (semaphorin 3C)
- RAC3 (Rac family small GTPase 3)
- RAC1 (Rac family small GTPase 1)
- ICAM1 (intercellular adhesion molecule 1)
- ILK (integrin linked kinase)
- STATH (statherin)
- VCAM1 (vascular cell adhesion molecule 1)
- RAB4A (RAB4A, member RAS oncogene family)
- LCP2 (lymphocyte cytosolic protein 2)
- PTPRA (protein tyrosine phosphatase receptor type A)
- IGF1R (insulin like growth factor 1 receptor)
- ITGA4 (integrin subunit alpha 4)
- PTGS2 (prostaglandin-endoperoxide synthase 2)
- SERPINE1 (serpin family E member 1)
- THY1 (Thy-1 cell surface antigen)
- EPHB1 (EPH receptor B1)
- JUN (Jun proto-oncogene, AP-1 transcription factor subunit)
- OSCAR (osteoclast associated Ig-like receptor)
- PRKD1 (protein kinase D1)
- JAM3 (junctional adhesion molecule 3)
- COMP (cartilage oligomeric matrix protein)

Set: integrin alphav-beta3 complex
An integrin complex that comprises one alphav subunit and one beta3 subunit. (Gene Ontology, GO_0034683)
